Organism: Homo sapiens
Source: Harmonizome
Sets of proteins targeted by drugs by manual literature curation

## 3-(2-aminoquinazolin-6-yl)-1-(3,3-dimethylindolin-6-yl)-4-methylpyridin-2(1H)-one
Genes: KDR

## 4-(4-Chlorophenyl)Imidazole
Genes: CYP2B6

## N1,N14-Bis((S-Methyl)Isothioureido)Tetradecane
Genes: NOS3

## 3-[3-(4-methylpiperazin-1-yl)-7-(trifluoromethyl)quinoxalin-5-yl]phenol
Genes: MET

## 1,2,5-THIADIAZOLIDIN-3-ONE-1,1-DIOXIDE
Genes: PTPN1

## 8-(6-BROMO-BENZO[1,3]DIOXOL-5-YLSULFANYL)-9-(3-ISOPROPYLAMINO-PROPYL)-ADENINE
Genes: HSP90AA1, HSP90AB1

## 2-(2-Hydroxy-5-Methoxy-Phenyl)-1h-Benzoimidazole-5-Carboxamidine
Genes: PLAU, PRSS1

## 6-CHLORO-N-{(3S)-1-[(1S)-1-METHYL-2-MORPHOLIN-4-YL-2-OXOETHYL]-2-OXOPYRROLIDIN-3-YL}-1-BENZOTHIOPHENE-2-SULFONAMIDE
A 1-benzothiophene that has formula C19H22ClN3O5S2. (Chemical Entities of Biological Interest Ontology, CHEBI_47439)
Genes: F10

## 6-Hydroxy-6-Methyl-Heptan-3-One
Genes: LCN9

## (S)-Hmg-Coa
Genes: HMGCR

## 4'-Deaza-1'-Aza-2'-Deoxy-1'-(9-Methylene)-Immucillin-H, (3r,4r)-N-[9-Deazahypoxanthin-9-Yl)Methyl]-4-Hydroxymethyl-Pyrrolidin-3-Ol
Genes: PNP

## Nalpha-(2-Naphthylsulfonylglycyl)-3-Amidino-D,L-Phenylalanine-Isopropylester
Genes: PRSS1

## 6-{[6-(1-methyl-1H-pyrazol-4-yl)[1,2,4]triazolo[4,3-b]pyridazin-3-yl]sulfanyl}quinoline
Genes: MET

## 4-[3-(4-CHLOROPHENYL)-1H-PYRAZOL-5-YL]PIPERIDINE
A pyrazolylpiperidine that has formula C14H16ClN3. (Chemical Entities of Biological Interest Ontology, CHEBI_47522)
Genes: F2

## 2-[4-(DIMETHYLAMINO)PHENYL]-6-HYDROXY-3-METHYL-1,3-BENZOTHIAZOL-3-IUM
Genes: ACHE

## (3Z)-1-[(6-fluoro-4H-1,3-benzodioxin-8-yl)methyl]-4-phenyl-1H-indole-2,3-dione 3-oxime
Genes: MAPK10

## {4-[2,2-BIS(5-METHYL-1,2,4-OXADIAZOL-3-YL)-3-PHENYLPROPYL]PHENYL}SULFAMIC ACID
A 1,2,4-oxadiazole that has formula C21H21N5O5S. (Chemical Entities of Biological Interest Ontology, CHEBI_40118)
Genes: PTPRB

## (1S,6BR,9AS,11R,11BR)-9A,11B-DIMETHYL-1-[(METHYLOXY)METHYL]-3,6,9-TRIOXO-1,6,6B,7,8,9,9A,10,11,11B-DECAHYDRO-3H-FURO[4,3,2-DE]INDENO[4,5-H][2]BENZOPYRAN-11-YL ACETATE
Genes: PIK3CA, PIK3CG, PIK3R1, PLK1

## 2[4-BROMO-2-FLUOROPHENYL)METHYL]-6-FLUOROSPIRO[ISOQUINOLINE-4-(1H),3'-PYRROLIDINE]-1,2',3,5'(2H)-TETRONE
Genes: AKR1B1

## (2R,4R)-N~1~-(4-CHLOROPHENYL)-N~2~-[2-FLUORO-4-(2-OXOPYRIDIN-1(2H)-YL)PHENYL]-4-METHOXYPYRROLIDINE-1,2-DICARBOXAMIDE
Genes: F10

## 3-(4-DIETHYLAMINO-2-HYDROXY-PHENYL)-2-METHYL-PROPIONIC ACID
Genes: CTRB1

## 5-{2-[1-(1-METHYL-PROPYL)-7A-METHYL-OCTAHYDRO-INDEN-4-YLIDENE]-ETHYLIDENE}-2-METHYLENE-CYCLOHEXANE-1,3-DIOL
Genes: MED1, VDR

## (1S,2R,5S)-5-[3-(TRIFLUOROMETHYL)-5,6-DIHYDRO[1,2,4]TRIAZOLO[4,3-A]PYRAZIN-7(8H)-YL]-2-(2,4,5-TRIFLUOROPHENYL)CYCLOHEXANAMINE
A triazolopyrazine that is a rigid cyclohexylamine analogue of sitagliptin. (Chemical Entities of Biological Interest Ontology, CHEBI_39959)
Genes: DPP4

## Y-700
Genes: XDH

## 4-[(5-methoxy-2-methylphenoxy)methyl]pyridine
Genes: HBA1, HBB

## 3-({4-[(6-CHLORO-1-BENZOTHIEN-2-YL)SULFONYL]-2-OXOPIPERAZIN-1-YL}METHYL)BENZENECARBOXIMIDAMIDE
Genes: F10

## (5BETA)-PREGNANE-3,20-DIONE
A C21-steroid that is 5beta-pregnane with oxo groups at positions 3 and 20. (Chemical Entities of Biological Interest Ontology, CHEBI_30154)
Genes: AKR1D1, NCOA1, NR1I3, RXRA

## 2-(4-HYDROXY-5-PHENYL-1H-PYRAZOL-3-YL)-1H-BENZOIMIDAZOLE-5-CARBOXAMIDINE
Genes: F3, F7

## 2-(4-ETHYLPIPERAZIN-1-YL)-4-(PHENYLAMINO)PYRAZOLO[1,5-A][1,3,5]TRIAZINE-8-CARBONITRILE
Genes: CSNK2A1

## REL-(9R,12S)-9,10,11,12-TETRAHYDRO-9,12-EPOXY-1H-DIINDOLO[1,2,3-FG:3',2',1'-KL]PYRROLO[3,4-I][1,6]BENZODIAZOCINE-1,3(2H)-DIONE
Genes: CHEK1


Collection: DrugBank Drug Targets
